GO term: negative regulation of signal transduction
Species: Bos taurus
Database: Gene Ontology annotations
Description: Any process that stops, prevents, or reduces the frequency, rate or extent of signal transduction.
Identifier: GO:0009968
Synonyms: down regulation of signal transduction; down-regulation of signal transduction; downregulation of signal transduction
Parent terms: is a regulation of signal transduction; is a negative regulation of cell communication; is a negative regulation of signaling; is a negative regulation of response to stimulus
Regulates: negatively regulates signal transduction
Child terms with annotated genes: negative regulation of cytokine-mediated signaling pathway (38); negative regulation of platelet-derived growth factor receptor signaling pathway (9); negative regulation of receptor guanylyl cyclase signaling pathway (3); negative adaptation of signaling pathway (12); termination of signal transduction (3); negative regulation of Wnt signaling pathway (102); negative regulation of vascular endothelial growth factor receptor signaling pathway (6); negative regulation of lipopolysaccharide-mediated signaling pathway (6); negative regulation of toll-like receptor signaling pathway (13); negative regulation of toll-like receptor 2 signaling pathway (2); negative regulation of toll-like receptor 4 signaling pathway (4); negative regulation of toll-like receptor 5 signaling pathway (1); negative regulation of fibroblast growth factor receptor signaling pathway (12); negative regulation of insulin-like growth factor receptor signaling pathway (5); negative regulation of G protein-coupled receptor signaling pathway (49); negative regulation of Notch signaling pathway (18); negative regulation of Toll signaling pathway (1); negative regulation of smoothened signaling pathway (18); negative regulation of insulin receptor signaling pathway (18); negative regulation of antigen receptor-mediated signaling pathway (24); negative regulation of growth hormone receptor signaling pathway (2); negative regulation of transmembrane receptor protein serine/threonine kinase signaling pathway (62); negative regulation of GDF15-GFRAL signaling pathway (1); negative regulation of glutamate receptor signaling pathway (1); negative regulation of vascular endothelial growth factor signaling pathway (7); negative regulation of signal transduction in absence of ligand (9); negative regulation of ERBB signaling pathway (19); negative regulation of hepatocyte growth factor receptor signaling pathway (1); negative regulation of intracellular signal transduction (409); negative regulation of receptor signaling pathway via STAT (11); negative regulation of CD40 signaling pathway (1); negative regulation of integrin-mediated signaling pathway (1); negative regulation of apoptotic signaling pathway (93)
Aspect: biological process
Further genes annotated only to more specific terms: 736
Evidence codes: IBA biological aspect of ancestor; IEA electronic annotation

Genes annotated directly (2):
- UBASH3B (ubiquitin associated and SH3 domain containing B): involved in, IBA
- GGNBP2 (gametogenetin binding protein 2): involved in, IBA

Genes annotated directly: involved in, IEA (17):
ARRB1, LRRK2, GSK3A, NFKBIL1, WDR62, DDIT4L, SFRP5, OVOL2, NOL3, DDIT4, HHIP, BRAP, ARRB2, MPIG6B, GSK3B, KIF26A, DUSP3
